Organism: Rattus norvegicus
Source: Gene Ontology annotations
Aspect: molecular function
Evidence codes: IBA biological aspect of ancestor; IDA direct assay; IEA electronic annotation; ISO sequence orthology

Genes annotated directly (1):
- Tacr1: enables, IDA PMID:7683643; IBA; IEA; ISO

GO term: substance P receptor activity
Combining with substance P, the peptide Arg-Pro-Lys-Pro-Gln-Gln-Phe-Phe-Gly-Leu-Met, to initiate a change in cell activity.
Identifier: GO:0016496
Parent terms: is a tachykinin receptor activity
